Structure: migratory cranial neural crest cell
Species: Danio rerio
Database: Alliance of Genome Resources curated wild-type expression
Description: Cell that is part of the migratory cranial neural crest population. Migratory cranial neural crest cells develop from premigratory cranial neural crest cells and have undergone epithelial to mesenchymal transition and delamination.
Identifier: ZFA:0007091
Synonyms: migratory cranial neural crest cells
Parent terms: is a migratory neural crest cell; part of migratory cranial neural crest
Aspect: zebrafish anatomy

Genes expressed here (3):
- chaf1a (chromatin assembly factor 1, subunit A (p150)): (Segmentation:14-19 somites, RNA in situ) PMID:34365742
- crestin (crestin): (Segmentation:14-19 somites, RNA in situ) PMID:34365742
- dlx2a (distal-less homeobox 2a): (Segmentation:20-25 somites, RNA in situ) PMID:32061871; (Segmentation:14-19 somites, RNA in situ) PMID:32061871; 2 more
